# HP_ANTI_DSDNA_ANTIBODY_POSITIVITY

Organism: Homo sapiens
Source: MSigDB 2026.2.Hs, Human Phenotype Ontology

Anti-dsDNA antibody positivity. The presence of autoantibodies (immunoglobulins) in the serum that react against double-stranded DNA. [PMID:15804704]

Members (36):
- ACP5 (acid phosphatase 5, tartrate resistant)
- BANK1 (B cell scaffold protein with ankyrin repeats 1)
- BLK (BLK proto-oncogene, Src family tyrosine kinase)
- C4A (complement C4A (Chido/Rodgers blood group))
- C4B (complement C4B (Chido/Rodgers blood group))
- CR2 (complement C3d receptor 2)
- CTLA4 (cytotoxic T-lymphocyte associated protein 4)
- DNASE1 (deoxyribonuclease 1)
- DNASE1L3 (deoxyribonuclease 1L3)
- ETS1 (ETS proto-oncogene 1, transcription factor)
- FCGR2B (Fc gamma receptor IIb)
- FCGR3B (Fc gamma receptor IIIb)
- HLA-DRB1 (major histocompatibility complex, class II, DR beta 1)
- IGHG1 (immunoglobulin heavy constant gamma 1 (G1m marker))
- IKZF2 (IKAROS family zinc finger 2)
- IL10 (interleukin 10)
- IRAK1 (interleukin 1 receptor associated kinase 1)
- IRF5 (interferon regulatory factor 5)
- ITGAM (integrin subunit alpha M)
- JAZF1 (JAZF zinc finger 1)
- KIAA0319L (KIAA0319 like)
- MECP2 (methyl-CpG binding protein 2)
- PDCD1 (programmed cell death 1)
- PLD4 (phospholipase D family member 4)
- PTPN22 (protein tyrosine phosphatase non-receptor type 22)
- PXK (PX domain containing serine/threonine kinase like)
- SLC7A7 (solute carrier family 7 member 7)
- SOCS1 (suppressor of cytokine signaling 1)
- SPP1 (secreted phosphoprotein 1)
- STAT4 (signal transducer and activator of transcription 4)
- TLR7 (toll like receptor 7)
- TNFAIP3 (TNF alpha induced protein 3)
- TNFSF4 (TNF superfamily member 4)
- TNIP1 (TNFAIP3 interacting protein 1)
- TREX1 (three prime repair exonuclease 1)
- UBE2L3 (ubiquitin conjugating enzyme E2 L3)

Exact source: HP:0020151
